Gene list: SK-GT-4
Species: Homo sapiens
Database: Enrichr library DepMap WG CRISPR Screens Sanger CellLines 2019
Set type: genes whose CRISPR knockout reduces the fitness of a cancer cell line
Resource: https://depmap.org/

Genes (334):
ACIN1, ACO2, ACTB, ACTR3, ACTR3C, ACTR8, ADAR, ADAT3, AIFM1, AIRIM, AK2, ALG10B, ALG13, AP1S2, AQP7, ARF1, ARHGEF5, ARHGEF7, ARID2, ARPC2, ARPC3, ATMIN, ATP5F1B, ATP5F1C, ATP5MC1,
ATP5PB, ATP5PD, ATP5PF, ATP5PO, BAK1, BIRC6, BRD1, BRI3, BTF3, C1D, CA5A, CAND1, CAPRIN1, CCAR1, CCNB1, CDAN1, CDC25B, CDCA5, CDIPT, CDK6, CELSR2, CEP192, CERS5, CFAP20, CLASRP,
CLEC18B, CLEC18C, CMC1, CMTR1, COG3, COIL, COXFA4, CPAMD8, CRIPTO, CRLS1, CST4, CTAG1B, CTC1, CTU1, CTU2, CUL2, CXXC1, DCP2, DDX11, DDX3X, DDX42, DHPS, DHX33, DNAAF10, DNAJA1,
DNAJC9, DPPA3, DPY30, DROSHA, DSTN, DYNLL1, EDC4, EDF1, EEF1G, EGFR, EIF4B, EIF4E2, EIF4G1, EIF4H, ELAVL1, ELP2, ELP6, ERCC6-PGBD3, ETFRF1, F8A3, FAHD2B, FAM25A, FAM86C1P, FANCI, FIS1,
FKBP9, FMC1-LUC7L2, FNTB, FOSL1, FOXK1, FOXM1, FTSJ3, FXN, GAPDH, GAR1, GNB1, GNB1L, GPX4, GTF2H2, GTF2H4, GTF3C3, GTF3C4, GTF3C5, GYPE, H2AB1, HBS1L, HMGB3, HNRNPA2B1, HOXA9, HSCB,
HSP90B1, HUWE1, HYOU1, IDH3A, IFNL2, IGLON5, ILK, INTS12, INTS15, INTS5, IPO7, ISY1-RAB43, ITGB1, KCNJ12, KIF18B, KLRC2, KRAS, KRT86, KRTAP10-9, KRTAP12-4, KRTAP19-6, KRTAP4-8, KRTAP5-5, KRTAP5-8, KRTAP9-6,
LAGE3, LCE3D, LGALS9, LIMS1, LIMS4, LIN54, LSM10, LSM12, LSM14A, MCMBP, MCPH1, MCTS1, MED1, MED12, MESD, METAP1, METAP2, MIOS, MLST8, MMS19, MOCS3, MPHOSPH8, MRGBP, MRPL57, MST1,
MSTO1, MTIF2, MYH9, MYL12A, MYL6, NAA25, NACA, NASP, NDOR1, NDUFAB1, NFYB, NHERF4, NHLRC2, NOC4L, NOLC1, NOP9, NRDC, NSMCE2, NUMA1, NUTM2F, OLA1, ORC3, OSBP, OSTC, PAXBP1,
PDCD5, PELO, PFDN1, PFDN5, PGK1, PGS1, PHF12, PIK3C3, PIK3CA, PIP5K1A, POLR1D, POLR1E, POLR1G, POLRMT, POT1, PPARG, PPIE, PPP1CA, PPP4R2, PRAC1, PRAMEF11, PRB4, PRP4K, PSMC5, PTPMT1,
RAF1, RANBP1, RAP1B, RBBP7, RGPD2, RICTOR, RNF103-CHMP3, RNF4, RPAIN, RPL10, RPN1, RPN2, RRAGA, RRAGC, RSPH10B2, RSPH9, RSU1, RTCB, RTEL1, RTRAF, SARNP, SART1, SCGB1C1, SFSWAP, SHC1,
SHQ1, SIGLEC11, SKP2, SLC25A38, SLC25A5, SMS, SNAP23, SNAPIN, SNRPC, SPRR1B, SPRR2G, SPTLC2, SRP14, SRP72, SRSF6, SSX5, STIL, STN1, STRADB, STX5, SUMO2, SVBP, SYNCRIP, TACC3, TAMM41,
TBCE, TBL1XR1, TELO2, TEN1, TFDP1, TGFBR1, TGFBR2, THG1L, TIPARP, TLK2, TM2D2, TMEM242, TNPO1, TOMM20, TPI1, TPRKB, TRIM49, TRIM61, TRPM7, TSEN2, TTC4, TTF2, TYMS, UBA5, UBA6,
UBE2H, UBQLN4, UFC1, UGCG, ULBP2, UPK3BL1, UQCR11, UQCRH, URM1, USP36, USP8, VCX2, VHL, VPS13D, VPS16, WBP1, WDR24, WDR55, WDR7, WDR73, WDR74, WNK1, WWTR1, XCL1, XRN1,
YME1L1, YPEL5, ZCRB1, ZEB1, ZFC3H1, ZMAT2, ZNF217, ZNF236, ZNF705D
